Organism: Gallus gallus
Source: Gene Ontology annotations
Aspect: biological process
Evidence codes: IEA electronic annotation

Genes annotated directly (1):
- GRP (gastrin releasing peptide): involved in, IEA

GO term: psychomotor behavior
The specific behavior of an organism that combines cognitive functions and physical movement. For example, driving a car, throwing a ball, or playing a musical instrument.
Identifier: GO:0036343
Parent terms: is a motor behavior
